Organism: Mus musculus
Source: Mouse Genome Informatics, Mammalian Phenotype annotations of single-gene genotypes

Genes whose perturbation gives this phenotype (97):
- Abcd1 (ATP-binding cassette, sub-family D member 1): Abcd1<tm1Kds>/Abcd1<tm1Kds> PMID:11875044; Abcd1<tm1Kds>/Y PMID:15489218
- Actl6b (actin-like 6B): Actl6b<tm1Grc>/Actl6b<tm1Grc> PMID:17920018
- Adam22 (a disintegrin and metallopeptidase domain 22): Adam22<tm1Sag>/Adam22<tm1Sag> PMID:15876356
- Adgrg6 (adhesion G protein-coupled receptor G6): Adgrg6<tm1Lex>/Adgrg6<tm1Lex> PMID:21613327; Adgrg6<em1Jlp>/Adgrg6<em1Jlp> PMID:34767447
- Afg3l2 (AFG3-like AAA ATPase 2): Afg3l2<par>/Afg3l2<par> PMID:18337413; Afg3l2<Emv66>/Afg3l2<Emv66> PMID:18337413
- Arsa (arylsulfatase A): Arsa<tm1Gie>/Arsa<tm1Gie> PMID:8962139
- Aspa (aspartoacylase): Aspa<nur7>/Aspa<nur7> PMID:18987190
- Atp8a2 (ATPase, aminophospholipid transporter-like, class I, type 8A, member 2): Atp8a2<agil>/Atp8a2<agil>
- Atrn (attractin): Atrn<Gt(PST112)Byg>/Atrn<Gt(PST112)Byg> PMID:18064672
- Bace1 (beta-site APP cleaving enzyme 1): Bace1<tm1Pcw>/Bace1<tm1Pcw> PMID:17099708
- Cacna2d2 (calcium channel, voltage-dependent, alpha 2/delta subunit 2): Cacna2d2<du>/Cacna2d2<du> PMID:4111750; Cacna2d2<du>/Cacna2d2<du> PMID:4177347
- Cadm3 (cell adhesion molecule 3): Cadm3<tm1Qiu>/Cadm3<tm1Qiu> PMID:19036974
- Cd36 (CD36 molecule): Cd36<tm1Mfe>/Cd36<tm1Mfe> PMID:12823473
- Cln6 (ceroid-lipofuscinosis, neuronal 6): Cln6<nclf>/Cln6<nclf> PMID:9600738
- Cln8 (CLN8 transmembrane ER and ERGIC protein): Cln8<mnd>/Cln8<mnd> PMID:9600738
- Cxcr2 (C-X-C motif chemokine receptor 2): Cxcr2<tm1Mwm>/Cxcr2<tm1Mwm> PMID:12176324
- Dhtkd1 (dehydrogenase E1 and transketolase domain containing 1): Dhtkd1<tm1Mmgu>/Dhtkd1<tm1Mmgu> PMID:32169121
- Dock8 (dedicator of cytokinesis 8): Dock8<pri>/Dock8<pri> PMID:28028151
- Dst (dystonin): Dst<Tg4>/Dst<Tg4> PMID:3138544; Dst<dt-27J>/Dst<dt-27J> PMID:9570777; Dst<dt-27J>/Dst<+> PMID:9570777; 1 more
- Edaradd (EDAR associated via death domain): Edaradd<cr>/Edaradd<cr> PMID:133823
- Egr2 (early growth response 2): Egr2<tm1Jmi>/Egr2<tm1Jmi> PMID:15695336; Egr2<tm4Pch>/Egr2<tm4Pch> PMID:18524893; Egr2<tm2Jmi>/Egr2<tm2Jmi> PMID:19244508
- Eif2b5 (eukaryotic translation initiation factor 2B, subunit 5 epsilon): Eif2b5<tm1.1Vdk>/Eif2b5<tm1.1Vdk> PMID:26974157
- Erbin (Erbb2 interacting protein): Erbin<tm1Line>/Erbin<tm1Line> PMID:19458253; Erbin<Gt(BGA258)Byg>/Erbin<Gt(BGA258)Byg> PMID:19458253
- Fga (fibrinogen alpha chain): Fga<tm1Jld>/Fga<tm1Jld> PMID:11906694
- Fgd4 (FYVE, RhoGEF and PH domain containing 4): Fgd4<tm1.1Ics>/Fgd4<tm1.1Ics> PMID:23171661
- Fyn (Fyn proto-oncogene, Src family tyrosine kinase): Fyn<tm1Yik>/Fyn<tm1Yik> PMID:7509042; Fyn<tm1Sor>/Fyn<tm1Sor> PMID:11245687; Fyn<tm1Fam>/Fyn<tm1Fam> PMID:11245687
- Gabbr1 (gamma-aminobutyric acid type B receptor subunit 1): Gabbr1<tm1Bet>/Gabbr1<tm1Bet> PMID:18206390
- Gal3st1 (galactose-3-O-sulfotransferase 1): Gal3st1<tm1Kho>/Gal3st1<tm1Kho> PMID:11917099
- Gfap (glial fibrillary acidic protein): Gfap<tm1Ldtk>/Gfap<tm1Ldtk> PMID:8893019
- Gjb1 (gap junction protein, beta 1): Gjb1<tm1Kwi>/Gjb1<tm1Kwi> PMID:9169515; Gjb1<tm1Kwi>/Y PMID:9169515
- Gjc2 (gap junction protein, gamma 2): Gjc2<tm1(EGFP)Kwi>/Gjc2<tm1(EGFP)Kwi> PMID:12805295; Gjc2<tm2.1Kwi>/Gjc2<tm2.1Kwi> PMID:21750683
- Gnpat (glyceronephosphate O-acyltransferase): Gnpat<tm1Just>/Gnpat<tm1Just> PMID:19270340
- Gpr17 (G protein-coupled receptor 17): Gpr17<tm1Qrlu>/Gpr17<tm1Qrlu> PMID:19838178
- Grid2 (glutamate receptor, ionotropic, delta 2): Grid2<ho-cpr>/Grid2<ho-cpr>
- Hmbs (hydroxymethylbilane synthase): Hmbs<tm1.1Rjde>/Hmbs<tm1.1Rjde> PMID:30615115
- Hpn (hepsin): Hpn<tm1Qwu>/Hpn<tm1Qwu> PMID:17620368
- Htt (huntingtin): Htt<tm2Detl>/Htt<+> PMID:25609071
- Ifngr1 (interferon gamma receptor 1): Ifngr1<tm1Agt>/Ifngr1<tm1Agt> PMID:16651614
- Igf1 (insulin-like growth factor 1): Igf1<tm1Arge>/Igf1<tm1Arge> PMID:11567053
- Il1b (interleukin 1 beta): Il1b<tm1Dch>/Il1b<tm1Dch> PMID:11549714
- Il6st (interleukin 6 signal transducer): Il6st<tm1Wme>/Il6st<tm1Wme> PMID:9815272
- Kcnj10 (potassium inwardly-rectifying channel, subfamily J, member 10): Kcnj10<tm1Lst>/Kcnj10<tm1Lst> PMID:11466414
- Lama2 (laminin, alpha 2): Lama2<dy>/Lama2<dy> PMID:18430779; Lama2<dy-7J>/Lama2<dy-7J> PMID:18430779; Lama2<dy-2J>/Lama2<dy-2J> PMID:15699217
- Lama4 (laminin, alpha 4): Lama4<tm1Ktry>/Lama4<tm1Ktry> PMID:15699217
- Large1 (LARGE xylosyl- and glucuronyltransferase 1): Large1<myd>/Large1<myd> PMID:647395; Large1<enr-Tg(MbpReg)36Pop>/Large1<enr-Tg(MbpReg)36Pop> PMID:7506762; Large1<enr-Tg(MbpReg)36Pop>/Large1<enr-Tg(MbpReg)36Pop> PMID:7472477
- Lgi4 (leucine-rich repeat LGI family, member 4): Lgi4<clp>/Lgi4<clp> PMID:1652607; Lgi4<clp>/Lgi4<clp> PMID:24715463
- Lingo1 (leucine rich repeat and Ig domain containing 1): Lingo1<tm1Shmi>/Lingo1<tm1Shmi> PMID:15895088
- Lmna (lamin A): Lmna<tm1Stw>/Lmna<tm1Stw> PMID:11799477
- Lpin1 (lipin 1): Lpin1<fld>/Lpin1<fld> PMID:18559480
- Mag (myelin-associated glycoprotein): Mag<tm1Pop>/Mag<tm1Pop> PMID:9482783; Mag<tm1Mtg>/Mag<tm1Mtg> PMID:7519026
- Mal (myelin and lymphocyte protein, T cell differentiation protein): Mal<tm1Nsw>/Mal<tm1Nsw> PMID:15337780
- Map1b (microtubule-associated protein 1B): Map1b<tm1Prop>/Map1b<tm1Prop> PMID:11121433
- Mbp (myelin basic protein): Mbp<tm1Atc>/Mbp<tm1Atc> PMID:16049176; Mbp<shi>/Mbp<shi> PMID:9010205; Mbp<shi-J>/Mbp<shi-J>; 1 more
- ml: ml/ml
- Mmp12 (matrix metallopeptidase 12): Mmp12<tm1Sds>/Mmp12<tm1Sds> PMID:16495447
- Mmp9 (matrix metallopeptidase 9): Mmp9<tm1Tvu>/Mmp9<tm1Tvu> PMID:16495447
- Mobp (myelin-associated oligodendrocytic basic protein): Mobp<tm1Sak>/Mobp<tm1Sak> PMID:10103078
- Morc2a (microrchidia 2A): Morc2a<em1Snupy>/Morc2a<+> PMID:34695197
- Mpz (myelin protein zero): Mpz<tm1Msch>/Mpz<tm1Msch> PMID:7581451; Mpz<tm1Msch>/Mpz<+> PMID:7581451; Mpz<tm1Msch>/Mpz<+> PMID:10632602
- Mtmr2 (myotubularin related protein 2): Mtmr2<tm1.1Abol>/Mtmr2<tm1.1Abol> PMID:15557122; Mtmr2<tm1Ueli>/Mtmr2<tm1Ueli> PMID:16249189
- Ncald (neurocalcin delta): Ncald<tm1.1(KOMP)Vlcg>/Ncald<tm1.1(KOMP)Vlcg> PMID:30853885
- Nefm (neurofilament, medium polypeptide): Nefm<tm1Milg>/Nefm<tm1Milg> PMID:22553027
- Nkx6-2 (NK6 homeobox 2): Nkx6-2<tm1Gow>/Nkx6-2<tm1Gow> PMID:15601927
- Npc1 (NPC intracellular cholesterol transporter 1): Npc1<m1N>/Npc1<m1N> PMID:11138930
- Nrcam (neuronal cell adhesion molecule): Nrcam<m1J>/Nrcam<m1J> PMID:28355569
- Nrdc (nardilysin convertase): Nrdc<tm1Eiin>/Nrdc<tm1Eiin> PMID:19935654
- Nrg1 (neuregulin 1): Nrg1<tm1Cbm>/Nrg1<+> PMID:15044753; Nrg1<tm1Lwr>/Nrg1<+> PMID:15044753
- Pdgfra (platelet derived growth factor receptor, alpha polypeptide): Pdgfra<tm5Sor>/Pdgfra<tm5Sor> PMID:11782318; Pdgfra<tm6Sor>/Pdgfra<tm6Sor> PMID:11782318
- Plp1 (proteolipid protein (myelin) 1): Plp1<jp>/Y PMID:1206429; Plp1<tm1Wst>/Plp1<tm1Wst> PMID:11746780; Plp1<tm2Wst>/Plp1<tm2Wst> PMID:7526402; 9 more
- Pmp22 (peripheral myelin protein 22): Pmp22<Tr-J>/? PMID:6313869; Pmp22<Tr>/? PMID:6313869; Pmp22<Tr-J>/Pmp22<+> PMID:15703401; 4 more
- Pou3f1 (POU domain, class 3, transcription factor 1): Pou3f1<tm1Rsd>/Pou3f1<tm1Rsd> PMID:8698235; Pou3f1<tm1Mejr>/Pou3f1<tm1Mejr> PMID:8662541; Pou3f1<tm2.1Mejr>/Pou3f1<tm2.1Mejr> PMID:12198163; 1 more
- Ppard (peroxisome proliferator activator receptor delta): Ppard<tm1Jps>/Ppard<tm1Jps> PMID:10866668
- Prkab1 (protein kinase, AMP-activated, beta 1 non-catalytic subunit): Prkab1<Gt(RRR454)Byg>/Prkab1<Gt(RRR454)Byg> PMID:19217427
- Prx (periaxin): Prx<tm1Brp>/Prx<tm1Brp> PMID:10839370; Prx<tm2.1Brp>/Prx<tm2.1Brp> PMID:23022068; Prx<tm1Brp>/Prx<tm1Brp> PMID:23022068
- Psap (prosaposin): Psap<tm1Ggb>/Psap<tm1Ggb> PMID:17353235; Psap<tm1Suz>/Psap<tm1Suz> PMID:17353235; Psap<tm1Juma>/Psap<tm1Juma> PMID:17353235
- Ptpn6 (protein tyrosine phosphatase, non-receptor type 6): Ptpn6<me>/Ptpn6<me> PMID:11745639
- Ptprc (protein tyrosine phosphatase receptor type C): Ptprc<tm1Mak>/Ptprc<tm1Mak> PMID:15823427
- Ptprz1 (protein tyrosine phosphatase receptor type Z, polypeptide 1): Ptprz1<tm1Schl>/Ptprz1<tm1Schl> PMID:12355066
- Qki (quaking, KH domain containing RNA binding): Qki<e5>/Qki<e5> PMID:16245024; Qki<qk-v>/Qki<qk-v> PMID:16245024; Qki<qk-v>/Qki<qk-v> PMID:14169723
- Rsph9 (radial spoke head 9 homolog (Chlamydomonas)): Rsph9<em1Jwji>/Rsph9<em1Jwji> PMID:32709945
- Scyl1 (SCY1-like 1 (S. cerevisiae)): Scyl1<tm1.1Spel>/Scyl1<tm1.1Spel> PMID:29437892
- Sh3tc2 (SH3 domain and tetratricopeptide repeats 2): Sh3tc2<tm1.1Rchr>/Sh3tc2<tm1.1Rchr> PMID:19805030
- Slc12a6 (solute carrier family 12, member 6): Slc12a6<tm1Dlp>/Slc12a6<tm1Dlp> PMID:12368912; Slc12a6<gaxp>/Slc12a6<gaxp>
- Slc17a5 (solute carrier family 17 (anion/sugar transporter), member 5): Slc17a5<tm1Lex>/Slc17a5<tm1Lex> PMID:20007460
- Slc25a12 (solute carrier family 25 (mitochondrial carrier, Aralar), member 12): Slc25a12<Gt(OST123999)Lex>/Slc25a12<Gt(OST123999)Lex> PMID:15987682
- Sox10 (SRY (sex determining region Y)-box 10): Sox10<gt>/Sox10<gt> PMID:25399070
- Sptbn4 (spectrin beta, non-erythrocytic 4): Sptbn4<tm1Mkom>/Sptbn4<tm1Mkom> PMID:17197442; Sptbn4<Gt(ROSABetageo)62Sor>/Sptbn4<Gt(ROSABetageo)62Sor> PMID:17197442
- tbyl: tbyl/tbyl
- Tg (thyroglobulin): Tg<cog>/Tg<cog> PMID:1508304
- Tlr2 (toll-like receptor 2): Tlr2<tm1Kir>/Tlr2<tm1Kir> PMID:20534434
- Tnfrsf21 (tumor necrosis factor receptor superfamily, member 21): Tnfrsf21<tm1Arte>/Tnfrsf21<tm1Arte> PMID:21725297
- Tubb4a (tubulin, beta 4A class IVA): Tubb4a<em1Avan>/Tubb4a<em1Avan> PMID:32463361
- Tyrobp (TYRO protein tyrosine kinase binding protein): Tyrobp<tm1Ttk>/Tyrobp<tm1Ttk> PMID:12569157; Tyrobp<tm1.1Viv>/Tyrobp<tm1.1Viv> PMID:15632019
- Ugt8a (UDP galactosyltransferase 8A): Ugt8a<tm1Pop>/Ugt8a<tm1Pop> PMID:9464989
- Vps54 (VPS54 GARP complex subunit): Vps54<wr>/Vps54<wr> PMID:4120487
- Zfp24 (zinc finger protein 24): Zfp24<tm1.2Pop>/Zfp24<tm1.2Pop> PMID:20080941; Zfp24<hmcns-2J>/Zfp24<hmcns-2J>
- Zfp365 (zinc finger protein 365): Zfp365<tm1That>/Zfp365<tm1That> PMID:24481677

Further genes annotated to more specific terms (68):
2310061I04Rik 9630013A20Rik Acbd5 Aire Akr1c14 Bcas1 C3ar1 Canx Ccdc39 Ccr10 Cd19 Cd300lf Cd4 Cd59a Cd86 Cd8a Cfap276 Chd7 Cisd2 Cnp Cntnap1 Coq9 Cp Csf1r Cx3cr1
Cxcl10 Cyth1 Ddit4 Dpmy Eef1a2 Epb41l3 Ermn Fa2h Fas Fasl Fig4 Galc Gars1 Gdap1 Gjc3 Gnptab H2-D1 Hspg2 Ifnb1 Kif14 Lamc1 Litaf Mgat5b Myd88 Ndrg1
nmf161 Opa1 Pah Pex7 Pitpna Ppm1l Prf1 Ptpre Reep1 Scarb2 Scn8a Slc33a1 Stmn1 Susd4 Tenm4 Tert Tpp1 tsl

Phenotype: abnormal myelination
any anomaly in the process by which myelin sheaths are formed and maintained around neurons; oligodendrocytes in the brain and spinal cord and Schwann cells in the peripheral nervous system wrap axons with compact layers of their plasma membrane
Identifier: MP:0000920
Synonyms: altered myelination; myelination abnormalities; myelination defect
Parent terms: is a abnormal nervous system physiology
Child terms with annotated genes: demyelination (82); hypermyelination (8); dysmyelination (20)
